# posterior mesonephric tubule development (GO:0072166)

Organism: Homo sapiens
Source: miEAA, GO Annotations indirect mature

microRNAs (74):
- hsa-miR-1236-3p
- hsa-miR-1266-3p
- hsa-miR-1285-3p
- hsa-miR-1292-3p
- hsa-miR-155-3p
- hsa-miR-15a-5p
- hsa-miR-16-5p
- hsa-miR-181a-2-3p
- hsa-miR-1827
- hsa-miR-192-5p
- hsa-miR-193a-5p
- hsa-miR-196a-3p
- hsa-miR-200c-3p
- hsa-miR-21-5p
- hsa-miR-212-3p
- hsa-miR-215-5p
- hsa-miR-2276-5p
- hsa-miR-302b-5p
- hsa-miR-302d-5p
- hsa-miR-3156-3p
- hsa-miR-3187-5p
- hsa-miR-340-3p
- hsa-miR-3613-3p
- hsa-miR-3685
- hsa-miR-371a-5p
- hsa-miR-371b-5p
- hsa-miR-372-5p
- hsa-miR-373-5p
- hsa-miR-3929
- hsa-miR-4252
- hsa-miR-4301
- hsa-miR-4445-3p
- hsa-miR-4478
- hsa-miR-451a
- hsa-miR-4637
- hsa-miR-4649-3p
- hsa-miR-4722-5p
- hsa-miR-4755-3p
- hsa-miR-4793-3p
- hsa-miR-485-5p
- hsa-miR-498-5p
- hsa-miR-5003-5p
- hsa-miR-5006-5p
- hsa-miR-500b-3p
- hsa-miR-508-5p
- hsa-miR-5189-5p
- hsa-miR-532-3p
- hsa-miR-548al
- hsa-miR-612
- hsa-miR-616-5p
- hsa-miR-642a-5p
- hsa-miR-6512-3p
- hsa-miR-661
- hsa-miR-665
- hsa-miR-6720-5p
- hsa-miR-6777-3p
- hsa-miR-6808-5p
- hsa-miR-6827-3p
- hsa-miR-6849-3p
- hsa-miR-6860
- hsa-miR-6884-5p
- hsa-miR-6892-3p
- hsa-miR-6893-5p
- hsa-miR-7152-5p
- hsa-miR-7159-3p
- hsa-miR-7160-5p
- hsa-miR-766-3p
- hsa-miR-7703
- hsa-miR-8485
- hsa-miR-877-3p
- hsa-miR-891b
- hsa-miR-93-5p
- hsa-miR-939-3p
- hsa-miR-940
